KNTC1
Homo sapiens, Enrichr library BioPlex 2017

Set type: proteins that physically interact with the named protein or belong to its complex
Resource: http://bioplex.hms.harvard.edu/

Genes (14):
- BSG (basigin (Ok blood group))
- CHRM4 (cholinergic receptor muscarinic 4)
- EDNRB (endothelin receptor type B)
- EPHA1 (EPH receptor A1)
- HTR2C (5-hydroxytryptamine receptor 2C)
- IL13RA2 (interleukin 13 receptor subunit alpha 2)
- LAMP3 (lysosome associated membrane protein 3)
- PACC1 (proton activated chloride channel 1)
- SCN2B (sodium voltage-gated channel beta subunit 2)
- SIGLECL1 (SIGLEC family like 1)
- SLC15A1 (solute carrier family 15 member 1)
- SPRING1 (SREBF pathway regulator in golgi 1)
- TMEM108 (transmembrane protein 108)
- TMEM171 (transmembrane protein 171)
